Organism: Homo sapiens
Source: Enrichr library Rummagene transcription factors
Set type: gene sets mined from supplementary tables of open-access papers
Resource: https://rummagene.com/

Genes (51):
- ACYP2 (acylphosphatase 2)
- AFG3L2 (AFG3 like matrix AAA peptidase subunit 2)
- APOC1 (apolipoprotein C1)
- ATOSB (atos homolog B)
- BRD2 (bromodomain containing 2)
- CAST (calpastatin)
- CCL26 (C-C motif chemokine ligand 26)
- CCNG1 (cyclin G1)
- CDHR1 (cadherin related family member 1)
- CHST1 (carbohydrate sulfotransferase 1)
- CLIC3 (CLIC family member 3)
- DAB2IP (DAB2 interacting protein)
- DLAT (dihydrolipoamide S-acetyltransferase)
- ECI1 (enoyl-CoA delta isomerase 1)
- FOXD1 (forkhead box D1)
- GALNT16 (polypeptide N-acetylgalactosaminyltransferase 16)
- HYAL3 (hyaluronidase 3)
- ITIH1 (inter-alpha-trypsin inhibitor heavy chain 1)
- LSS (lanosterol synthase)
- MEF2C (myocyte enhancer factor 2C)
- MICA (MHC class I polypeptide-related sequence A)
- MICB (MHC class I polypeptide-related sequence B)
- MOSPD2 (motile sperm domain containing 2)
- MRPS2 (mitochondrial ribosomal protein S2)
- MVD (mevalonate diphosphate decarboxylase)
- MYBPC2 (myosin binding protein C2)
- NANS (N-acetylneuraminate synthase)
- NAP1L5 (nucleosome assembly protein 1 like 5)
- NINJ1 (ninjurin 1)
- NUP214 (nucleoporin 214)
- PAICS (phosphoribosylaminoimidazole carboxylase and phosphoribosylaminoimidazolesuccinocarboxamide synthase)
- PCSK9 (proprotein convertase subtilisin/kexin type 9)
- PFKFB4 (6-phosphofructo-2-kinase/fructose-2,6-biphosphatase 4)
- PHLDA2 (pleckstrin homology like domain family A member 2)
- PLTP (phospholipid transfer protein)
- RCOR2 (REST corepressor 2)
- RIT1 (Ras like without CAAX 1)
- SCHIP1 (schwannomin interacting protein 1)
- SEC61A2 (SEC61 translocon subunit alpha 2)
- SLC2A6 (solute carrier family 2 member 6)
- SPAG4 (sperm associated antigen 4)
- ST7 (suppression of tumorigenicity 7)
- STARD4 (StAR related lipid transfer domain containing 4)
- TAF12 (TATA-box binding protein associated factor 12)
- TESK2 (testis associated actin remodelling kinase 2)
- TF (transferrin)
- TLE1 (TLE family member 1, transcriptional corepressor)
- TREX1 (three prime repair exonuclease 1)
- TST (thiosulfate sulfurtransferase)
- UBTD1 (ubiquitin domain containing 1)
- ZFP28 (ZFP28 zinc finger protein)

Set: PMC5056720-pone.0164535.s001.xlsx-SREBF1- DE Genes With P-Val 05-Gene Symbol SREBF1
Study: PMC5056720
